# SH3 domain binding

Organism: Caenorhabditis elegans
Source: Gene Ontology annotations
Aspect: molecular function
Evidence codes: IMP mutant phenotype; IPI physical interaction; TAS traceable author statement

Binding to a SH3 domain (Src homology 3) of a protein, small protein modules containing approximately 50 amino acid residues found in a great variety of intracellular or membrane-associated proteins.

Genes annotated directly (4):
- abi-1 (SH3 domain-containing protein): enables, IPI with toca-2 PMID:19798448
- ced-12 (Cell death abnormality protein 12): enables, TAS PMID:11703940
- mig-10 (Abnormal cell migration protein 10): enables, IPI with abi-1 PMID:23022657
- unc-15 (Paramyosin): enables, IMP PMID:27009202

Identifier: GO:0017124
Parent terms: is a protein domain specific binding
